# regulation of muscle hypertrophy

Organism: Danio rerio
Source: Gene Ontology annotations
Aspect: biological process
Evidence codes: IMP mutant phenotype

Any process that modulates the frequency, rate or extent of muscle hypertrophy.

Genes annotated directly (1):
- eif4ebp3l (eukaryotic translation initiation factor 4E binding protein 3, like): acts upstream of or within, IMP PMID:24143132

Further genes annotated to more specific terms (5):
mymk, myh7l, mtpn, lmcd1, hhatla

Identifier: GO:0014743
Parent terms: is a regulation of muscle system process
Regulates: regulates muscle hypertrophy
Child terms with annotated genes: regulation of cardiac muscle hypertrophy (4); positive regulation of muscle hypertrophy (2); regulation of skeletal muscle hypertrophy (1)
